Organism: Xenopus laevis
Source: Alliance of Genome Resources disease annotations
Evidence codes: IEA electronic annotation

Associated genes (16):
- tapbp.L (TAP binding protein (tapasin) L homeolog): implicated via orthology, IEA based on TAPBP (Hsa)
- zap70.L (zeta chain of T cell receptor associated protein kinase 70 L homeolog): implicated via orthology, IEA based on ZAP70 (Hsa)
- rag2.S (recombination activating gene 2 S homeolog): implicated via orthology, IEA based on RAG2 (Hsa)
- rag1.S (recombination activating gene 1 S homeolog): implicated via orthology, IEA based on RAG1 (Hsa)
- ada.S (adenosine deaminase S homeolog): implicated via orthology, IEA based on ADA (Hsa)
- zap70.S (zeta chain of T cell receptor associated protein kinase 70 S homeolog): implicated via orthology, IEA based on ZAP70 (Hsa)
- rfxank.S (regulatory factor X associated ankyrin containing protein S homeolog): implicated via orthology, IEA based on RFXANK (Hsa)
- tapbp.S (TAP binding protein (tapasin) S homeolog): implicated via orthology, IEA based on TAPBP (Hsa)
- ptprc.S (protein tyrosine phosphatase, receptor type C S homeolog): implicated via orthology, IEA based on PTPRC (Hsa)
- il2rg.L (interleukin 2 receptor subunit gamma L homeolog): implicated via orthology, IEA based on IL2RG (Hsa)
- jak3.L (Janus kinase 3 (a protein tyrosine kinase, leukocyte) L homeolog): implicated via orthology, IEA based on JAK3 (Hsa)
- dclre1c.S (DNA cross-link repair 1C S homeolog): implicated via orthology, IEA based on DCLRE1C (Hsa)
- rag1.L (recombination activating gene 1 L homeolog): implicated via orthology, IEA based on RAG1 (Hsa)
- ptprc.L (protein tyrosine phosphatase, receptor type C L homeolog): implicated via orthology, IEA based on PTPRC (Hsa)
- ada.2.S (adenosine deaminase, gene 2 S homeolog): implicated via orthology, IEA based on ADA (Hsa)
- ada.L (adenosine deaminase L homeolog): implicated via orthology, IEA based on ADA (Hsa)

Further genes annotated to more specific terms (23):
- prkdc.L (protein kinase, DNA-activated, catalytic subunit L homeolog)
- ctps1.L (CTP synthase 1 L homeolog)
- bcl11b.L (BCL11B, BAF complex component L homeolog)
- stim1.L (stromal interaction molecule 1 L homeolog)
- foxn1.S (forkhead box N1 S homeolog)
- foxn1.L (forkhead box N1 L homeolog)
- orai2.S (ORAI calcium release-activated calcium modulator 2 S homeolog)
- stim1.S (stromal interaction molecule 1 S homeolog)
- rfxap.S (regulatory factor X associated protein S homeolog)
- orai2.L (ORAI calcium release-activated calcium modulator 2 L homeolog)
- ak2.S (adenylate kinase 2 S homeolog)
- ctps1.S (CTP synthase 1 S homeolog)
- coro1a.S (coronin, actin binding protein, 1A S homeolog)
- lck.L (LCK proto-oncogene, Src family tyrosine kinase L homeolog)
- ciita.L (class II, major histocompatibility complex, transactivator L homeolog)
- tap2.L (transporter 2, ATP-binding cassette, sub-family B (MDR/TAP) L homeolog)
- coro1a.L (coronin, actin binding protein, 1A L homeolog)
- bcl11b.S (BCL11B, BAF complex component S homeolog)
- ak2.L (adenylate kinase 2 L homeolog)
- lck.S (LCK proto-oncogene, Src family tyrosine kinase S homeolog)
- ikbkb.L (inhibitor of kappa light polypeptide gene enhancer in B-cells, kinase beta L homeolog)
- ciita.S (class II, major histocompatibility complex, transactivator S homeolog)
- nhej1.S (non-homologous end joining factor 1 S homeolog)

Disease: severe combined immunodeficiency
A combined T cell and B cell immunodeficiency that is caused by a defect in infection-fighting immune cells resulting in individuals with non-functional immune systems.
Identifier: DOID:627
Synonyms: Bare Lymphocyte Syndrome; bare lymphocyte syndromes; combined T and B cell inborn immunodeficiency; familial reticuloendothelioses; Familial Reticuloendotheliosis; SCID
Parent terms: is a combined immunodeficiency; is a Infant, Newborn, Diseases; is a DNA Repair-Deficiency Disorders
Child terms with annotated genes: MHC class I deficiency (3); Omenn syndrome (4); X-linked severe combined immunodeficiency (1); coronin-1A deficiency (2); reticular dysgenesis (2); T-cell immunodeficiency, congenital alopecia, and nail dystrophy (2); severe combined immunodeficiency 105 (2); severe combined immunodeficiency 124 (1); severe combined immunodeficiency with sensitivity to ionizing radiation (1); severe combined immunodeficiency, autosomal recessive, T cell-negative, B cell-negative, NK cell-positive (3); immunodeficiency 22 (2); immunodeficiency 24 (2); immunodeficiency 48 (2); immunodeficiency 15B (1); immunodeficiency 26 (1); immunodeficiency 10 (2); immunodeficiency 9 (2); immunodeficiency 49 (2); adenosine deaminase deficiency (3); MHC class II deficiency (4)
